Cardiac muscle contraction
Homo sapiens, miEAA, miRPathDB KEGG mature

microRNAs (8):
hsa-miR-146b-3p, hsa-miR-208b-3p, hsa-miR-23b-3p, hsa-miR-3146, hsa-miR-3173-5p, hsa-miR-4497, hsa-miR-6799-3p, hsa-miR-941
